Relations of Homo sapiens RBM4 in MSigDB transcription factor motif sets, through Pathway Commons

RBM4 has its expression controlled by CEBPA; EN1; ETS1; FOXF2; FOXO4; HOXA4; PCBP1; SRY; TLX2.